PLVAP
Homo sapiens, miEAA, NPInter mature

microRNAs (16):
hsa-miR-1292-5p, hsa-miR-192-3p, hsa-miR-30c-1-3p, hsa-miR-30c-2-3p, hsa-miR-3132, hsa-miR-3147, hsa-miR-3162-5p, hsa-miR-33b-3p, hsa-miR-4253, hsa-miR-448, hsa-miR-488-3p, hsa-miR-517b-3p, hsa-miR-552-3p, hsa-miR-580-3p, hsa-miR-595, hsa-miR-885-3p
